Organism: Schizosaccharomyces pombe
Source: Gene Ontology annotations
Aspect: molecular function
Evidence codes: IBA biological aspect of ancestor; IEA electronic annotation; IGI genetic interaction; ISS sequence or structural similarity

Genes annotated directly (3):
- arg4: enables, IEA; ISS
- arg5: contributes to, IBA | enables, IEA; ISS
- ura1: enables, IGI with SGD:S000003666 PMID:8590465; IEA

GO term: carbamoyl-phosphate synthase (glutamine-hydrolyzing) activity
Catalysis of the reaction: hydrogencarbonate + L-glutamine + 2 ATP + H2O = carbamoyl phosphate + L-glutamate + 2 ADP + phosphate + 2 H+.
Identifier: GO:0004088
Synonyms: carbamoyl phosphate synthase (glutamine-hydrolyzing) activity
Parent terms: is a carbon-nitrogen ligase activity, with glutamine as amido-N-donor
